Gene set: one-carbon metabolic process
Species: Homo sapiens
Database: Harmonizome dataset GO Biological Process Annotations 2015
Description: The chemical reactions and pathways involving the transfer of one-carbon units in various oxidation states. (Gene Ontology, GO_0006730)
Link: http://amigo.geneontology.org/amigo/term/GO:0006730
Set type: biological process

Genes (32):
AHCY AHCYL1 AHCYL2 ALDH1L1 ALDH1L2 CA1 CA12 CA13 CA2 CA3 CA4 CA5A CA5B CA6 CA7 CA8 CA9 DHFR DHFR2 FPGS FTCD GNMT MAT1A MAT2A MAT2B
MTHFD1 MTHFD1L MTHFD2 MTHFD2L MTHFR SHMT1 SHMT2
